# ZNF831 (zinc finger protein 831)

Organism: Homo sapiens
Source: ChEA3, GTEx co-expression library
Content: the 300 genes whose expression follows the factor's most closely across GTEx samples

Co-expressed genes (299):
AKNA, ITK, TIGIT, TXK, IKZF1, INPP5D, CD96, CD6, ARHGAP45, NLRC3, RASAL3, DENND1C, SCML4, TRAF3IP3, CARD11, CD2, ITGAL, GPR171, ZAP70, UBASH3A, PATL2, TBC1D10C, IL10RA, IL12RB1, LCK,
CD37, PYHIN1, CCR4, ARHGEF1, CD3G, FMNL1, KLRK1, ARHGAP4, TMC8, RNF166, PCED1B-AS1, ICOS, CD3E, TAGAP, ACAP1, PARVG, CD40LG, SIRPG, HSH2D, PTPRCAP, TRAT1, CD247, PIK3R5, CD5, KCNA3,
RASGRP2, CTLA4, LCP2, CD3D, CORO7, PLCB2, GZMK, LIMD2, TBX21, SIPA1, CD8A, ANXA2R, IL2RG, SAMD3, LINC00402, LY9, HLA-B, KLRD1, LINC00861, KLRB1, CCR5, ARHGAP25, GVINP1, FASLG, FCMR,
SH2D1A, TCF7, CD7, GRAP2, ZBP1, AOAH, ITGB2-AS1, THEMIS, PTPRC, CD244, SASH3, RHOH, TNFSF8, THEMIS2, STK10, SLAMF6, SLFN12L, SHISAL2A, ABI3, GMIP, PTPN7, IL24, HCST, DOK2, CYTIP,
KLHL6, CD8B, FCRL6, DOCK2, CXCR4, ZNF80, LINC02481, KLRC4, ISG20, ARHGAP9, SLA2, STK17B, RUBCNL, PARP8, MAP4K2, DEF6, LAPTM5, SP140, LAX1, ARHGAP30, KLRG1, VAV1, GRK2, KLRF1, NCR1,
CD28, RUNX3, FGD3, SNX20, WIPF1, GZMM, SH2D2A, NLRC5, CASP8, LINC02325, CXCR5, PIK3CD, MFNG, SYTL3, FYB1, NCR3, FERMT3, TSPAN32, STK4, HLA-A, TMC6, ADAM8, RAC2, PSTPIP1, APOBEC3D,
GFI1, GRK6, CCDC88C, USF1, LTB, TMIGD2, WAS, CD300A, DOCK8, GPR65, JAK3, CERKL, MAP4K1, DENND2D, ZNF101, RELT, PSMB8-AS1, C11orf21, CYBA, CD53, HLA-F, IL27RA, BIN2, CACNA1C-AS2, CORO1A,
HBB, LYN, CTSW, GPSM3, UNC13D, PRF1, PTPN22, HLA-DOB, TTC24, PLEK, LINC00426, RINL, GZMA, GPR132, PTPN6, MYO1G, HBA2, ADGRG5, CD160, CYBB, TNFRSF1B, LSP1, CD84, MPEG1, ARRB2,
BTN3A1, UCP2, GZMB, IL2RB, LINC02273, CD52, ITGB2, COTL1, ATG16L2, PIK3CG, SP140L, NKG7, GIMAP2, CTSS, SP110, ARAP1, GRAP, KIF21B, LILRB2, ZC3H12D, CCND3, ITGAX, ITGB7, RIPOR2, P2RY8,
SIT1, RCSD1, MEFV, C5AR1, CHST11, ANKRD44, LINC00528, KLRC1, BCORP1, CDC42SE1, TGFB1, CXCR3, GNGT2, CYTH4, NFKBID, NIBAN3, ZNF394, TSPOAP1-AS1, SYK, PTPRJ, ST8SIA4, HAVCR2, CD101, TMEM156, EOMES,
CD300LB, CARD9, SIGLEC7, GZMH, ADA2, FOXP3, MICB, IL7R, CYRIB, PILRA, RHOF, RIN3, FCRL1, RNASET2, RHBDF2, SIGLEC17P, MYO1F, LRRC25, UNC93B1, FCGR3A, LINC00926, SEPTIN1, GPR18, TYK2, CRLF3,
NAPSB, CLEC7A, CYTH1, CD300E, PDCD1, LINC00892, CNR2, LY86, XCL2, TREM1, HCLS1, SKAP1, MCTP2, CASP1, ARAP1-AS2, FGD2, SLA, PTPRE, PDE6G, APOBR, ANKRD13D, RGS19, HCAR3, APBB1IP
